Organism: Homo sapiens
Source: Human Phenotype Ontology gene annotations

Genes with this phenotype in their diseases (35):
- ALDH18A1 (aldehyde dehydrogenase 18 family member A1): Autosomal dominant cutis laxa (ORPHA:90348, occasional)
- ATP6V0A2 (ATPase H+ transporting V0 subunit a2): Autosomal recessive cutis laxa type 2, classic type (ORPHA:357074, very frequent)
- ATP6V1A (ATPase H+ transporting V1 subunit A): Autosomal recessive cutis laxa type 2, classic type (ORPHA:357074, very frequent)
- ATP6V1E1 (ATPase H+ transporting V1 subunit E1): Autosomal recessive cutis laxa type 2, classic type (ORPHA:357074, very frequent)
- B4GALT1 (beta-1,4-galactosyltransferase 1): B4GALT1-CDG (ORPHA:79332, occasional)
- CDK13 (cyclin dependent kinase 13): congenital heart defects, dysmorphic facial features, and intellectual developmental disorder (OMIM:617360, 1/7)
- CEP55 (centrosomal protein 55): multinucleated neurons-anhydramnios-renal dysplasia-cerebellar hypoplasia-hydranencephaly syndrome (OMIM:236500, 5/5)
- CSPP1 (centrosome and spindle pole associated protein 1): Joubert syndrome with Jeune asphyxiating thoracic dystrophy (ORPHA:397715, occasional)
- DLK1 (delta like non-canonical Notch ligand 1): Kagami-Ogata syndrome due to maternal 14q32.2 microdeletion (ORPHA:254528, occasional); Kagami-Ogata syndrome due to paternal uniparental disomy of chromosome 14 (ORPHA:96334, occasional)
- EBP (EBP cholestenol delta-isomerase): MEND syndrome (OMIM:300960, 1/1)
- ELN (elastin): Autosomal dominant cutis laxa (ORPHA:90348, occasional)
- FBLN5 (fibulin 5): Autosomal dominant cutis laxa (ORPHA:90348, occasional)
- FGFR2 (fibroblast growth factor receptor 2): Beare-Stevenson cutis gyrata syndrome (OMIM:123790, 1/1)
- FIG4 (FIG4 phosphoinositide 5-phosphatase): Yunis-Varon syndrome (OMIM:216340, 14/17); Yunis-Varon syndrome (ORPHA:3472, frequent)
- GGCX (gamma-glutamyl carboxylase): body skin hyperlaxity due to vitamin K-dependent coagulation factor deficiency (OMIM:610842, 2/2)
- HRAS (HRas proto-oncogene, GTPase): Costello syndrome (OMIM:218040)
- KIAA0586 (KIAA0586): Joubert syndrome with Jeune asphyxiating thoracic dystrophy (ORPHA:397715, occasional)
- LZTR1 (leucine zipper like post translational regulator 1): Noonan syndrome 2 (OMIM:605275, 5/6)
- MEG3 (maternally expressed 3): Kagami-Ogata syndrome due to maternal 14q32.2 microdeletion (ORPHA:254528, occasional); Kagami-Ogata syndrome due to paternal uniparental disomy of chromosome 14 (ORPHA:96334, occasional)
- MRPS16 (mitochondrial ribosomal protein S16): combined oxidative phosphorylation defect type 2 (OMIM:610498, 1/1)
- MRPS22 (mitochondrial ribosomal protein S22): hypotonia with lactic acidemia and hyperammonemia (OMIM:611719)
- NAA10 (N-alpha-acetyltransferase 10, NatA catalytic subunit): Ogden syndrome (OMIM:300855, 1/8)
- NDUFB10 (NADH:ubiquinone oxidoreductase subunit B10): mitochondrial complex 1 deficiency, nuclear type 35 (OMIM:619003, 1/1)
- OTUD5 (OTU deubiquitinase 5): multiple congenital anomalies-neurodevelopmental syndrome, X-linked (OMIM:301056, 1/10)
- PEX1 (peroxisomal biogenesis factor 1): peroxisome biogenesis disorder 1A (Zellweger) (OMIM:214100)
- PIGA (phosphatidylinositol glycan anchor biosynthesis class A): multiple congenital anomalies-hypotonia-seizures syndrome 2 (OMIM:300868, 1/1)
- PRMT7 (protein arginine methyltransferase 7): short stature-brachydactyly-obesity-global developmental delay syndrome (OMIM:617157, 1/1)
- RTL1 (retrotransposon Gag like 1): Kagami-Ogata syndrome due to maternal 14q32.2 microdeletion (ORPHA:254528, occasional); Kagami-Ogata syndrome due to paternal uniparental disomy of chromosome 14 (ORPHA:96334, occasional)
- SEPTIN9 (septin 9): Neuralgic amyotrophy (ORPHA:2901, occasional)
- SH3PXD2B (SH3 and PX domains 2B): Frank-Ter Haar syndrome (OMIM:249420, 1/1)
- TBX15 (T-box transcription factor 15): Pelviscapular dysplasia (ORPHA:93333, frequent)
- TRAF7 (TNF receptor associated factor 7): cardiac, facial, and digital anomalies with developmental delay (OMIM:618164, 1/7)
- VAC14 (VAC14 component of PIKFYVE complex): Yunis-Varon syndrome (ORPHA:3472, frequent)
- WDR37 (WD repeat domain 37): neurooculocardiogenitourinary syndrome (OMIM:618652, 2/5)
- WDR81 (WD repeat domain 81): hydrocephalus, congenital, 3, with brain anomalies (OMIM:617967, 1/5)

Phenotype: Redundant neck skin
Excess skin around the neck, often lying in horizontal folds.
Identifier: HP:0005989
Synonyms: Excess neck skin; Excess skin over the neck; Excessive nuchal skin; Redundant nuchal skin; Redundant skin folds of neck; Redundant skin over the neck
Parent terms: is a Redundant skin; is a Abnormal neck morphology
